negative regulation of ubiquitin-protein transferase activity
Homo sapiens, miEAA, miRPathDB GO Biological process mature

microRNAs (1):
- hsa-miR-3973
